chromatoid body
Homo sapiens, Harmonizome dataset GO Cellular Component Annotations 2025

A ribonucleoprotein complex found in the cytoplasm of male germ cells, composed of exceedingly thin filaments that are consolidated into a compact mass or into dense strands of varying thickness that branch to form an irregular network. Contains mRNAs, miRNAs, and protein components involved in miRNA processing (such as Argonaute proteins and the endonuclease Dicer) and in RNA decay (such as the decapping enzyme DCP1a and GW182). (Gene Ontology, GO_0033391)

Link: http://amigo.geneontology.org/amigo/term/GO:0033391
Set type: cellular component
Association: gene-cellular component associations from curated gene annotations
Measurement: association by literature curation

Genes (9):
BMAL1, CLOCK, DDX25, PIWIL1, PIWIL2, SMG1, TDRD5, TDRD6, TDRD7
